Organism: Homo sapiens
Source: Harmonizome dataset COMPARTMENTS Text-mining Protein Localization Evidence Scores
Set type: cellular component
Association: protein-cellular component associations from automated text-mining of biomedical literature
Measurement: association by text-mining

Genes (1027):
ARF1, GOLPH3, RAB1A, COG7, MYO1G, COPE, ARHGAP45, CDKN2A, ACP3, GORASP2, COG5, STX5, COPB2, COG4, TGOLN2, TAMALIN, COG1, TRAPPC9, COG3, TRAPPC10, CYTH1, ARF3, NSF, COG6, COG8,
VPS52, GOLIM4, CHPF, AKAP13, GOLGA5, RAB1B, GOLGA3, SAR1A, TRAPPC2, MGAT5, USO1, VCPIP1, SLC35A3, GOLGA4, B4GALNT1, SLC35A1, VPS53, GRIP1, GOSR2, KRT38, RAP2B, VPS54, ARFGAP2, ST6GAL1, STX6,
MAN2A1, LMAN1, ENTPD4, ENTPD5, HLA-A, RAB2A, SCFD1, TRIP11, ARF5, ARFGAP3, B4GALT6, KDELR1, DNAH8, B3GALT4, CERT1, TRAPPC8, COPA, B4GALT1, TRAPPC6B, MGAT4C, RAB33B, ARFRP1, NAPA, RAB6A, M6PR,
ARFGAP1, ARFIP2, TRAPPC6A, STX16, KRT37, PRKD1, FTL, ARF4, FTH1, ARFIP1, ATP2C1, COPB1, ADGRL1, GORASP1, LALBA, B4GALT3, B4GALT2, COPZ1, TRAPPC11, TRAPPC2L, CSN1S1, SLC35A2, GLG1, COPZ2, PGRMC1,
CORO7, UGCG, DCTN1, ZDHHC17, OSBP, B4GALT5, ST6GAL2, CDC42, TF, ALB, ALPG, ALPP, ALPL, ETFA, GOLGA2, GALNT1, TRAPPC4, MGAM, VAMP4, BET1, SEC24B, GOLM1, NAPG, CTSD, FURIN,
KRT36, NT5E, RAB8A, ST3GAL5, PITPNB, PMM2, NUCB1, ZW10, CASD1, GLIPR2, SLC35D2, ADORA3, PLEK, LGALS7, COPG1, SEC13, DPAGT1, ARHGAP23, ENGASE, SCAMP1, EXOC3, TFRC, RER1, RNF24, ANXA4,
SEC24D, ZDHHC3, COPG2, NBEA, GBF1, TRAPPC12, TRAPPC3L, RGS19, ANK1, SLC35B2, G6PC1, SPTBN2, KCNK3, ARHGAP20, PLEKHA8, GCNT1, RAB3IL1, UGGT2, YKT6, GGA1, ARHGAP25, ARHGAP12, TMF1, ARHGAP19, PTGES2,
SCYL1, UGT2B17, PI4KA, NECAB3, CPTP, INS, HLA-C, ST8SIA6, MAN1B1, BATF2, RHO, SCRG1, C11orf24, PRL, ARF6, BACE1, ARHGAP22, AZIN1, RAB43, FTCD, ARHGAP21, ARHGAP9, PITPNA, ZDHHC13, STX10,
TG, RAB33A, SLC35D1, GNL1, TMEM115, RAC2, CYB5R3, SRGAP1, ATP12A, C6orf89, NAGPA, PLD1, ATP4A, AGAP1, LAMP1, TMED2, TYR, ARHGAP6, RAB11A, GAL3ST1, STX18, DYM, KLRC3, ARHGAP1, ARHGAP26,
HOOK3, IGF2R, GMIP, UGGT1, CTBP1, LHFPL6, SLC35F1, TRAPPC3, MMGT1, SGMS1, TMEM50B, CSH1, RHBDD2, STPG1, RCAN1, ASAP1, GGA3, TMEM59, CALR, CSH2, MIA3, GGA2, AP2S1, UGP2, FILIP1,
CTSB, EXOC2, SLC9A7, CHN1, CHST1, WHAMM, RAB41, ARHGAP27, ST8SIA5, ABCA7, HSPA4, PTGES, FUT8, AP1G1, COG2, YIPF6, SRGAP3, ERVW-1, KIF1C, RAPSN, HLA-B, GCNT4, RAB6C, BICD1, VPS13B,
FUT3, PEX11B, ARHGAP15, EEA1, ATP6V0A2, PI4KB, SERPINA4, ARHGAP24, ARHGAP17, IGLV1-50, MYO18A, CAV1, GOLGA7, RASD1, ARHGAP5, ENTPD1, PSKH1, VAMP2, GUSB, ULK1, SCAMP2, RHOU, CST3, PITPNM1, AGPAT3,
GSTM1, FXYD3, POMC, ARCN1, SEH1L, GBP3, CHSY3, PLA2G1B, SPATA4, HS6ST2, SEC24C, RAB30, HRAS, ZFAND5, GCNT2, SAR1B, NUP85, PLD2, ATP11A, CAT, PKD1P6, HBA1, BOLL, ARHGAP4, HBA2,
ST6GALNAC2, SEC23A, NDST1, GOSR1, GPR15, CYB5A, OPTN, RAB3A, EXOC6, RHOQ, HAL, RABAC1, ZNF787, SRRM2, PIK3R1, TMED10, RAB36, ACP2, ADAR, PIK3R2, SLC35B4, HACE1, LMAN2, USP9X, SLC2A8,
ATL3, ATP7A, ARHGAP18, SI, MAFG, LRRC32, PIGR, ARFGEF1, TAP1, NOS3, MAN1A1, GALNT3, SLC2A12, NCDN, RAB18, AP2B1, AP1B1, SLC35C1, FIZ1, FUT2, SYS1, KIF5C, HTN1, EN2, ARHGAP10,
SRC, DENND5A, MIDN, A2M, SCAMP5, ERGIC2, CANX, SLC33A1, MIA2, PLK3, SLC30A7, EXOC7, ADCYAP1R1, CADPS, STARD8, DNM2, CHN2, SNX1, CDK1, APOE, GOLGB1, PTGES3, BLZF1, C19orf48P, PLEKHG4,
IL23R, HS6ST1, OSBPL10, DECR1, CDK5R1, NPPA, SCG2, GP2, MAP2K1, RAB3D, CD4, CAPN8, KCNK9, HSPA8, DNAJC14, LARS2, RAB25, SCOC, PCTP, TXLNG, CLIP3, APOB, OCRL, PAK4, VCP,
LRP10, IDH1, SDF2, PLK1, CTSL, RAC3, XYLT2, NUP133, RAC1, HPCAL1, ABCB4, VAPA, RNF13, PNPLA2, SYNRG, RABEP1, PLIN3, AP1M1, CSTA, RACGAP1, SORL1, KRT32, SCNN1G, KRT35, FIG4,
AP1AR, KIF13A, AP1S1, TRAC, SIGLEC7, PDE4C, WDR36, DNAJA2, NUP37, ARAP1, HELB, CTSH, PRB3, KLC2, UTY, ADORA2B, MAFF, CDK13, FLNB, RDH5, GCM2, TSPAN7, ST8SIA4, AP1M2, ULBP2,
KRT75, BCL2A1, MAF, SCG3, SSX2IP, ATP7B, RFK, SORT1, NUP107, EDF1, KLC3, KRT31, VAMP7, STX17, PPAN, MAP9, CD207, TAPBP, TECR, GADD45A, GSAP, HGS, HLA-DQB1, MAFB, RPS13,
DBN1, ITGA2, CABIN1, VPS45, PLEKHA3, TRIM32, CPD, GRK4, RAB10, DBNL, ATOX1, PMP2, BICD2, GOLPH3L, RACK1, SPINT1, ACE, RPL19, GDI2, HAS1, CALN1, KRT83, NDN, PDE4B, DRD3,
PLIN2, HLA-DRB1, TFR2, ICA1, MON2, DMRT1, CLINT1, SLC25A17, OSGEP, ARL13A, RAB13, HPD, SNX2, DDIT3, SNAP91, GCDH, SNX6, CD80, TARP, FYB1, ATP6V0A1, RAB22A, SNAP29, DLEU2L, ERP29,
SLPI, CLSTN1, IL2, PRKD2, APP, GPSM1, VPS41, SERPINE2, STAB1, C4A, CLN3, RAB31, VPS18, KCNJ3, MATN4, AP3D1, VTI1B, RAB12, CD1E, VPS35, CHGA, PIK3R4, NUP153, DNM1L, AHRR,
PACS1, ARFGEF2, SNX3, PSAP, MRM2, FUT7, CAND1, DPP4, PKD1, SNX4, SCARF1, PIK3C3, PGAM2, NCS1, CPE, MRS2, EPS15, SREBF2, PDE4D, CHGB, CCNE1, FOXL2, BPGM, PGAM1, CHID1,
NCSTN, SLC6A4, PEX3, TPPP, UNC13B, BNIP1, ITCH, VPS29, ASGR2, ASGR1, PCSK6, STX3, NUMB, PAM, SH3KBP1, DDI2, LNPEP, SGSM1, AFTPH, CGB3, CGB8, NOSIP, PCSK1, MOGS, MAL2,
MYO5B, PCSK2, CGB5, CGB7, RAB8B, CLTC, STX4, PCSK7, RAB9A, SCG5, NOTCH1, BST2, MYO5A, ENTPD8, UAP1, OSBPL9, SEZ6L2, NPTN, NPC1, SNX5, IL12RB2, SGSM2, AP1S3, PSEN2, LAMP2,
ENTPD3, TOM1, VPS26B, NPS, ST8SIA2, INPP5J, MARCHF11, ADRA2C, SPG21, CD63, EHD3, VPS26A, CP, SNX8, CHST4, TFAP2A, ANXA13, ANXA7, GAK, HPS1, TPST2, ZDHHC18, PSEN1, SDC2, ADAM28,
CFTR, ARL1, RAB34, RPH3A, AP2M1, DNAJC6, UGDH, LDLR, GYPC, VPS8, INPP5E, FUT1, CABP7, VAMP3, SPPL2A, ATP9A, ATP8A1, C1RL, LCT, SLC25A3, ELOVL6, ZDHHC22, NPEPPS, CHST2, SCAP,
HCK, PLCB1, GIPC1, ATP6V0A4, PMP22, STX7, ATR, SDHB, AMPH, AP3B1, TPST1, AQP2, RAB40AL, ALDH16A1, BRD8, KLHL20, IL21, ZDHHC19, SCYL2, SORCS3, AP1S2, CCDC62, TJAP1, APBA3, ADAM12,
SLC30A6, SORCS2, GAPVD1, STX12, CTSS, SNX15, OTOF, VWF, CHST5, USP8, SEC23B, VAMP8, FOXP3, BTBD10, SLC30A5, ATP10B, GALNT12, SLC9A6, SNX9, TMEM45A, VAMP5, PROS2P, DTNBP1, BEX5, FABP3,
HIP1R, RAB21, ZDHHC14, SYT17, STAM, PCSK5, SYT4, SLC9A9, CSNK2A1, IL2RA, PRKD3, GET3, VPS11, EGFR, LYST, HFE, SH3RF1, ATP10A, ALPK1, CD164, TCIRG1, ECE2, CAV3, ATP11B, MACF1,
ITGB8, HAND2, PHEX, STEAP2, RAB9B, ANPEP, ATP11C, LYPLAL1, NECAP1, MAL, MYH1, WNK2, CCDC91, ASTE1, APH1A, FUT6, ADAMTS5, RAB32, GLB1, NECAP2, CLVS1, CABS1, CAV2, NCALD, RAB15,
SLC24A5, RAB4B, WNK4, H2AZ1, YIPF5, HLA-DMB, DST, ATP9B, TSG101, ATP10D, SLC7A5P2, ATXN2, ANKRD27, NTS, RNF6, RANBP1, OSBPL5, STX2, GKN1, SLC17A5, KCNA4, SLC20A1, ARL5A, XYLT1, MIA,
FGD1, HPCA, IL12B, NMT1, DMBT1, ESPL1, GRINA, ABCC1, MGAT1, NBEAL2, MNS1, TMEM79, WIPI2, PLEKHB2, EBAG9, HCN1, ST3GAL4, CDC16, TYRP1, RGPD3, BRS3, MADD, ATP2A1, RGS9BP, TNFRSF1A,
COL6A1, OTP, SEC16A, RC3H2, PSENEN, MPIG6B, SULT4A1, SCAMP3, EPN1, PCYT2, RPS6KA1, CIDEC, P4HB, KCNA1, CFL1, CREB3, PSG2, PTMS, APC, KIDINS220, RAB5C, SLC39A9, PIGY, TRAT1, CFP,
COMMD1, ZG16B, PRNP, BLM, DENND3, BTNL9, RFX1, CEL, APPBP2, MUC7, ZDHHC9, NEXN, DNAJC5B, ST6GALNAC1, AAK1, RBBP5, MGAT2, B3GAT3, ARHGEF6, PPP4C, LYPLA2, IGF2, PDZK1IP1, ZEB1, GPR107,
KLK7, SMPD1, BSCL2, APBB2, ARL4A, TBC1D4, LGALS13, MYO5C, STX8, NSDHL, RIN3, CTBS, BLOC1S6, LCK, SOD2, CERS6, SLC39A4, AP4M1, MMP16, MYO6, RHOBTB3, RAB7A, MAP4K2, DENND1C, ECE1,
INPP5A, MARCHF2, PRKCH, ZDHHC2, CUTA, VSNL1, WAC, AGPS, LXN, NLN, PLBD2, MARCHF7, ARAF, RAB5A, MAP3K4, TPD52, GPHRB, GPHRA, SLC4A2, MICAL3, SAV1, DDOST, RANBP2, AVP, STX1A,
RAB38, CDSN, SLC30A4, PREPL, NDFIP2, ACBD3, INSR, NDFIP1, FCMR, ATP2C2, PCSK9, PENK, DRC4, TBC1D5, CERK, ETF1, RAB11B, AASDHPPT, COA8, GLTP, MMP10, CTRB2, CREB3L4, KCNA6, GOPC,
RAB29, SFTPC, FUT9, MUC21, RAB4A, ADAM10, SYP, USE1, EFEMP2, HSP90B1, GLYCAM1, SNAP23, CDK11A, PGAP2, GRB14, PI3, CD79A, COX19, RBBP9, TPMT, YWHAB, SGTA, PEX19, SCARB2, PTPN21,
COX17, MYCBP, MUC13, KLHL2, RTN1, AP1G2, FNDC3A, TSPO, SERPINB8, TXNDC12, DGKD, CABP5, STARD13, CD44, CABP4, MICB, TNKS2, TNF, FLNA, SEC24A, RGL2, FKRP, CABP2, PRKN, MAP3K12,
GNAI2, STK16

Set: golgi apparatus part
Any constituent part of the Golgi apparatus, a compound membranous cytoplasmic organelle of eukaryotic cells, consisting of flattened, ribosome-free vesicles arranged in a more or less regular stack. (Gene Ontology, GO_0044431)
